microRNA set: ABC transporters
Species: Gallus gallus
Database: miEAA, KEGG mature

microRNAs (2):
- gga-miR-23b-5p
- gga-miR-199-5p
